Gene set: microsatellite
Species: Homo sapiens
Database: Harmonizome dataset GeneRIF Biological Term Annotations
Set type: biological term
Association: gene-biological term associations from literature-supported statements describing functions of genes
Measurement: association by literature curation

Genes (232):
SERPINB5 TNFRSF8 NEWENTRY POLB SLI1 NPPB PARP14 ZDHHC9 TCF7L1 TP53 HERC2 BRCA1 SFRP2 SNAP25 RUNX3 PTPN5 NOS3 IFNG EDA CASP5 PALB2 POLG MMP11 MUTYH CIDEA
GAD1 VWF APC UCP3 GJB2 PTGER2 UGT1A1 PCNX2 NOD2 MMP2 EGFR CCND1 AMER1 PARP1 PLCD1 CHFR HSD11B2 POMC LATS1 WRN IFNAR1 UBR5 GRIN2D CYP11A1 DNMT1
MICA ADM CDKN1A SLC11A1 UBE2Q1 SRPX2 SERPINE1 APEX1 MGMT SMAD4 FANCD2 PIK3CA MDM2 GBA1 TSHR BAK1 CDH1 AXIN2 GSDME TNFRSF11A DPYD MLH1 BCL2 CTLA4 RBBP8
MTHFR TFAP2A EP300 FLCN TLR9 YY1 SHOX ESR1 PDS5B MIF IGFBP3 SMAD2 KRT7 VPS35 CASP1 HLA-DPB1 ARF6 TNF COPD BLM CHD1L IGF1 MBD4 CDX2 KRAS
LTA TYMS UBE4B AURKA CLOCK TERT RARB PTGS2 NOS2 PECAM1 PRNP HMOX1 ACVR1 CYBB ASTE1 HNF1A APOE MSH6 DUSP4 ATM BRD2 GALNT12 ABCB1 IFN1@ B2M
TMEM158 HBD DRD5 CTNNB1 HRAS SLC46A2 AVPR1A MSH2 HP CYP19A1 SMAP1 ACVR2A CDKN1C RXFP3 NOS1 ESR2 CYP11B1 CDKN1B LOC390998 IGF2R CHGB MSX1 TSN SMARCC2 MSH3
FLI1 HERC3 DMD MACC1 PRDM2 MRE11 TLR2 COL6A5 TCF7L2 POLE MARCKSP1 TARBP2 TH SGO1 CNDP2 EXO1 CNA1 FGF9 CDK2AP1 TGFBR2 KRT20 TRIP12 CCL7 RB1 SETD1B
UCP2 WNT5A XRCC1 ARID1B PTPRS MAPRE3 CDKN2A KRIT1 LEP SIRT1 KMT2C SEL1L BAX PMS2 CCKBR UVRAG PTPN21 FASLG NF1 SFTPB MMP9 EPHB2 CD28 PROM1 ARID2
NR0B1 AR ARID1A HLA-A NIPBL LRTOMT BRAF CTCF PDE4D SERPINA1 CD5 PTEN VPS13A HMMR FHIT IL10 HAAO FOXP3 CADM1 CNR1 BRCA2 SFRP5 TAF1B HLA-C CNDP1
ADAM15 CD40LG MICB NAT2 ISL1 THRA MIR155
